establishment of epithelial cell polarity
Homo sapiens, miEAA, miRPathDB GO Biological process mature

microRNAs (3):
- hsa-miR-133b
- hsa-miR-218-5p
- hsa-miR-92a-2-5p
